Abnormal macular morphology
Homo sapiens, Human Phenotype Ontology gene annotations

A structural abnormality of the macula, a region that, in a clinical context, is typically used to describe the central part of the retina within the vascular arcades.

Identifier: HP:0001103
Synonyms: Abnormality of the macula; Macula abnormality; Macular abnormality
Parent terms: is a Abnormal retinal morphology
Child terms with annotated genes: Abnormal foveal morphology (68); Macular degeneration (106); Macular pseudocoloboma (16); Macular dystrophy (23); Abnormal macular pigmentation (53); Aplasia/Hypoplasia of the macula (26); Cherry red spot of the macula (12); Choroidal neovascularization (23); Macular hole (5); Macular hemorrhage (7); Abnormal macular vasculature morphology (6); Macular thickening (118); Yellow/white macular lesion (23)

Genes with this phenotype in their diseases (31):
- ALMS1 (ALMS1 centrosome and basal body associated protein): Severe early-childhood-onset retinal dystrophy (ORPHA:364055, frequent)
- AP3D1 (adaptor related protein complex 3 subunit delta 1): X-linked recessive ocular albinism (ORPHA:54, frequent)
- ATF6 (activating transcription factor 6): Achromatopsia (ORPHA:49382, occasional)
- CABP4 (calcium binding protein 4): Severe early-childhood-onset retinal dystrophy (ORPHA:364055, frequent)
- CNGA3 (cyclic nucleotide gated channel subunit alpha 3): Achromatopsia (ORPHA:49382, occasional)
- CNGB3 (cyclic nucleotide gated channel subunit beta 3): Achromatopsia (ORPHA:49382, occasional)
- COG1 (component of oligomeric golgi complex 1): COG1-CDG (ORPHA:263508, frequent)
- DPM1 (dolichyl-phosphate mannosyltransferase subunit 1, catalytic): congenital disorder of glycosylation type 1E (OMIM:608799)
- EDN3 (endothelin 3): Waardenburg-Shah syndrome (ORPHA:897, very frequent)
- EDNRB (endothelin receptor type B): Waardenburg-Shah syndrome (ORPHA:897, very frequent)
- EPG5 (ectopic P-granules 5 autophagy tethering factor): Vici syndrome (ORPHA:1493, occasional)
- FZD4 (frizzled class receptor 4): Retinopathy of prematurity (ORPHA:90050, occasional)
- GNAT2 (G protein subunit alpha transducin 2): Achromatopsia (ORPHA:49382, occasional)
- GPR143 (G protein-coupled receptor 143): X-linked recessive ocular albinism (ORPHA:54, frequent)
- KCNJ13 (potassium inwardly rectifying channel subfamily J member 13): Severe early-childhood-onset retinal dystrophy (ORPHA:364055, frequent)
- LCA5 (lebercilin LCA5): Severe early-childhood-onset retinal dystrophy (ORPHA:364055, frequent)
- LRAT (lecithin retinol acyltransferase): Severe early-childhood-onset retinal dystrophy (ORPHA:364055, frequent)
- LRP5 (LDL receptor related protein 5): Retinopathy of prematurity (ORPHA:90050, occasional)
- MITF (melanocyte inducing transcription factor): Waardenburg-Shah syndrome (ORPHA:897, very frequent)
- NDP (norrin cystine knot growth factor NDP): Retinopathy of prematurity (ORPHA:90050, occasional); Coats disease (ORPHA:190, frequent)
- OAT (ornithine aminotransferase): Gyrate atrophy of choroid and retina (ORPHA:414, frequent)
- OTX2 (orthodenticle homeobox 2): Severe early-childhood-onset retinal dystrophy (ORPHA:364055, frequent)
- PDE6C (phosphodiesterase 6C): Achromatopsia (ORPHA:49382, occasional)
- PDE6H (phosphodiesterase 6H): Achromatopsia (ORPHA:49382, occasional)
- PIGA (phosphatidylinositol glycan anchor biosynthesis class A): multiple congenital anomalies-hypotonia-seizures syndrome 2 (OMIM:300868, 1/1)
- PRPH2 (peripherin 2): Severe early-childhood-onset retinal dystrophy (ORPHA:364055, frequent)
- RPE65 (retinoid isomerohydrolase RPE65): Severe early-childhood-onset retinal dystrophy (ORPHA:364055, frequent)
- RPGR (retinitis pigmentosa GTPase regulator): Achromatopsia (ORPHA:49382, occasional)
- SMPD1 (sphingomyelin phosphodiesterase 1): Niemann-Pick disease type B (OMIM:607616)
- SOX10 (SRY-box transcription factor 10): Waardenburg-Shah syndrome (ORPHA:897, very frequent)
- SPATA7 (spermatogenesis associated 7): Severe early-childhood-onset retinal dystrophy (ORPHA:364055, frequent)

Further genes annotated to more specific terms (261):
SIX6, GRK1, IFT54, PRPF8, NLRP3, FDXR, RNU6-2, TLCD3B, MC1R, NR2E3, TARS1, NOTCH3, FOXC1, IMPG1, RNU6-8, CP, HEXA, PAK2, HGSNAT, CFAP418, ARHGEF18, LYST, MERTK, ZNF408, ITPR1,
APOE, TULP1, IMPDH1, DRAM2, RP2, MMACHC, FBLN1, RNU6-1, IDH3G, SLC6A6, IDH3A, PDGFRB, TRNT1, TRIM44, AGXT, COL18A1, PCARE, GALC, LIG3, RDH12, CLEC3B, PDE6A, XYLT1, HARS1, CDH3,
PRR12, ARL2BP, CLN3, TYR, RAB28, IFT172, MPDZ, NEK2, TSPAN12, CRB1, OPN1LW, NOD2, MSL2, BBS5, GTF2H5, CYP4V2, UBAP1L, FSCN2, GBA1, MYO5A, ELOVL4, RBP4, IFT43, KIZ, CFI,
CCND1, GDF3, CFH, ROM1, IMPG2, OPN1MW, EFEMP1, MTSS2, ZFYVE26, IFT74, ABCA4, CNGB1, RHO, LAMB2, RS1, DPYD, HPS5, CHST6, CEP78, PITPNM3, SLC38A8, CA4, CFAP20, RD3, CFHR3,
ANO10, CC2D2A, RNF113A, GTF2E2, GDF6, ERCC2, AHR, SH3BP2, SLC45A2, IFT88, AGBL5, RPGRIP1, MFSD8, VHL, REEP6, RP1L1, RLBP1, CNNM4, SLC25A19, PRPF31, CRX, GUCA1A, WT1, RNU6-9, TTC8,
FBLN5, SNRNP200, DHX38, ADAR, GUCA1B, ARL3, MAPKAPK3, SLC7A14, ABCC6, TREX1, ZNF513, VCAN, HMCN1, VWA8, AARS1, PEX1, HMX1, RGR, XYLT2, FSD1L, BLOC1S5, RBP3, KIAA1549, BBS1, VPS13B,
PRCD, ENPP1, TENM3, LZTFL1, UGP2, NMNAT1, FAM161A, CNGA1, YARS1, CYP27A1, PAX2, HPS4, EBP, HPS6, DHDDS, CST3, SAXO6, PDE6B, HLA-A, KLHL7, HKDC1, HEXB, AIPL1, SEMA4A, PAX6,
BEST1, CERKL, TMEM216, YME1L1, RP9, TMCO1, UNC119, CLRN1, OCA2, TOPORS, CTNNB1, GLB1, HYAL2, PROM1, CRLS1, PSAP, RNU4-2, NEU1, SCAPER, HK1, RDH5, BLOC1S3, PRPS1, CHM, NF2,
CFHR1, FBN2, RP1, PDE6G, IFT140, CTSA, TUB, MPLKIP, POMGNT1, AHDC1, IDH3B, WDR19, GUCY2D, EYS, MAF, PLK4, MAK, PPT1, SAG, BBS2, COL4A5, CACNA1F, SACS, C9, ATXN7,
SYCE1, CLCN2, DBR1, CCNQ, PRPF3, SPG11, RAX2, MFRP, FZD5, SAMD7, NRL, CTNNA1, PRPF6, USH2A, ERCC3, COQ8B, GM2A, ATOH7, DARS1, ASAH1, SLC24A5, DCT, ALDH3A2, ARL6, CLDN19,
CDHR1, TNFRSF11B, PCYT1A, C1QTNF5, IKBKG, AHI1, TIMP3, PRPF4, OFD1, CARS1, KCNV2
